animal organ morphogenesis
Gallus gallus, Gene Ontology annotations

Morphogenesis of an animal organ. An organ is defined as a tissue or set of tissues that work together to perform a specific function or functions. Morphogenesis is the process in which anatomical structures are generated and organized. Organs are commonly observed as visibly distinct structures, but may also exist as loosely associated clusters of cells that work together to perform a specific function or functions.

Identifier: GO:0009887
Parent terms: is a anatomical structure morphogenesis; part of animal organ development
Child terms with annotated genes: heart morphogenesis (118); gland morphogenesis (5); genitalia morphogenesis (1); skin morphogenesis (7); embryonic organ morphogenesis (106); muscle organ morphogenesis (31); animal organ formation (9); skeletal system morphogenesis (71); brain morphogenesis (5); trabecula formation (4); bone morphogenesis (27); lung morphogenesis (5); cartilage morphogenesis (1); kidney morphogenesis (35); mesenchyme morphogenesis (21); ureter morphogenesis (1); sensory organ morphogenesis (86)
Aspect: biological process
Evidence codes: IBA biological aspect of ancestor; IEA electronic annotation

Genes annotated directly: involved in, IEA (12):
- TGFB3 (transforming growth factor beta 3)
- NOTCH2 (notch 2)
- PRICKLE1 (prickle planar cell polarity protein 1)
- COL9A1 (collagen type IX alpha 1 chain)
- PITX2 (paired like homeodomain 2)
- MYO7A (myosin VIIA)
- BMP4 (bone morphogenetic protein 4)
- NEK8 (NIMA related kinase 8)
- FBN2 (fibrillin 2)
- FAT3 (FAT atypical cadherin 3)
- FBN3 (fibrillin 3)
- LAMA5 (laminin subunit alpha 5)

Genes annotated directly: involved in, IBA (8):
A0A8V0XN14, A0A8V0YIC8, ASXL1, ASXL2, ASXL3, MEIS1, MEIS2, PBX4

Further genes annotated to more specific terms (285):
NPR2, FOXN4, BMPR2, AGTR2, TAF10, WNT11, HOXA11, CCNB1, COL3A1, GATA4, HOXD9, NOG, TSPAN12, MFAP2, RFLNB, SMAD6, FGF8, LRP5, ACHE, TBX20, DVL1, GSC, ZIC1, ANKRD11, TCF21,
CYP26B1, GATA3, ANKRD1, TNNT2, ADAMTS5, NPHP3, CCDC39, GATA5, OLFM1, WNT4, OSR1, SOX9, FGFR2, A0A8V1A7R6, DZANK1, NPY1R, HIPK2, AHDC1, PTF1A, ZIC3, NPPC, RBPMS2, DCHS1, CPE, SOX12,
TGFB2, RAB23, FLRT2, CCDC103, PHOSPHO1, MSN, A0A8V0ZYL9, TCAP, MYH7, CTSZ, RAB33B, SOX21, CRB1, BMP10, SDK2, TRPV4, HOXD11, A0A8V0XY91, PAX2, RORB, SLIT3, MFAP5, SAMD7, CER1, OTOP1,
NECTIN3, KDM2B, CTNNA2, VANGL2, SIX5, NRP2, TBX3, RBPJ, RYR2, DSP, HOXA4, HES1, COL1A1, MEGF11, ATF4, NEUROD1, TDRD7, BMP5, WDPCP, SH3PXD2B, A0A8V0ZUU8, GJA5, CDC42, MYO3B, SALL1,
POU4F1, ACTA2, SFRP4, PDGFRA, HNF1B, SOBP, SOX2, HOXD3, PLXND1, LRIG3, CDH5, KLHL3, EMX2, COL5A1, WHRN, FREM1, DSCAM, AGTPBP1, EPHA2, SLC9A3R1, HAND2, LRIG2, PAFAH1B1, TF, WT1,
WDR60, OBSCN, SDC3, HAND1, STAT3, ALX1, NKX2-5, ATF2, FN1, LGR4, CRB2, PDZD7, NRG1, CCM2L, PKD1, EPHB2, CHD7, ANXA2, ZFPM1, GNOT2, FHL2, DSCAML1, CTDSPL2, HAS2, MMP13,
ILK, HOXA9, SOX11, DLX5, SLIT2, SMO, VPS33B, PKP2, PCK1, BMPR1A, BMPR1B, STRA6, PARVA, NOS3, GREM1, COL28A1, HOXC11, HOXB9, ATVR1, TMIE, LHX1, NECTIN1, WNT2B, PAX6, BMP7,
MYL3, CLRN2, RFLNA, DLL4, HEYL, TMEM59L, HDAC1, CDH7, NPY2R, CDH2, IRX2, THY1, IHH, MESP2, GDNF, ITGA6, MED1, IFT122, SDK1, HHIP, CTNNB1, PROX1, SEMA3C, EMP2, TWIST1,
SFRP2, TBX19, NIPBLZ, CTAGE1, IGF1, MESP1, MYLK2, IRX5, ALDH1A2, POU3F4, TGFBR2, KCNQ1, FGF2, ELN, ZFPM2, ADGRG6, SLC6A4, NIPBL, GATA6, BVES, BMP2, DLL1, EFEMP1, HOXD4, LRRK2,
LEMD2, IRX1, HOXA3, MYBPC3, WNK4, PCK2, TBXT, STC1, WNT3A, HOXB4, INSR, FGF1, LRIG1, WNT9A, HOXA1, ASB2, TTC39C, KIF26B, MTHFD1L, CTSH, TSKU, FOXJ1, ADAMTS19, INTU, NOTO,
VPS51, NOTCH1, FBN1, LOC121107687, MYLK, JAG1, TBX5, NBL1, TBX2, CCDC40, COL1A2, HOXC9, PHACTR4, SIX3, RBM20, DNAAF1, PRKX, PSEN1, ATG9A, ZHX2, MYL2, PROM1, MYO6, TH, ISL1,
HS3ST3A1, HOXB3, INPPL1A, ID2, SPARC, S1PR1, LRP2, A0A8V0ZN40, SHH, ALPK2
